diiodohydroxyquinoline
Homo sapiens, DrugCentral

Targets (8):
- FYN (FYN proto-oncogene, Src family tyrosine kinase): pIC50 5.804; kinase
- LCK (LCK proto-oncogene, Src family tyrosine kinase): pIC50 5.609; kinase
- MAPK3 (mitogen-activated protein kinase 3): pIC50 5.279; kinase
- MAPK14 (mitogen-activated protein kinase 14): pIC50 6.439; kinase
- EGFR (epidermal growth factor receptor): pIC50 5.724; kinase
- ADORA3 (adenosine A3 receptor): pKi 6.278; gpcr
- ERBB2 (erb-b2 receptor tyrosine kinase 2): pIC50 5.067; kinase
- MAPK1 (mitogen-activated protein kinase 1): pIC50 6.532; kinase
